Organism: Mus musculus
Source: MSigDB 2026.2.Mm, Mammalian Phenotype Ontology

Members (86):
Zfp36, Dtx1, Cdkn1a, Mark2, Mir144, Nckap1l, Ptprc, Il10rb, Itfg2, Cdkn2c, Il2rg, Ltb, Trp53, Tnip1, Lat2, Cdkn1b, Cftr, Sipa1, Card11, Cbl, Mir451a, Klf13, Bnip3l, Ldha, Gadd45b,
Cycs, Rad50, Unc93b1, Ccne1, Tnfrsf11a, Foxo3, Bmf, Olah, Lat, Lyn, Gpr83, Zfp871, Traf3ip2, Inpp5d, Ppm1d, Pik3cd, Relb, Plcg2, Pawr, Sac3d1, Ptgs2, Lcn2, Tmem35a, Was, Hprt1,
Zfp14, Sell, Fli1, Kit, Cish, Ikzf1, Irf8, Ung, Esr2, Ing2, Sh2b3, Tank, Bcl6, Il10, Hmox1, Asxl1, Dido1, Tnfaip8l2, Spi1, Cyp19a1, Cdkn2b, Bcl2l11, Ackr4, Il2, Il6st,
Itgal, Ptpn22, Ptpn2, Tlr7, Lgals9, Mfge8, Pld4, Neu1, Bhlhe40, Trap1, Ppia

Gene list: MP_SPLEEN_HYPERPLASIA
increase in the number of normal cells in normal arrangement in the spleen, typically resulting in increased size
Exact source: MP:0000693
